# left lung lobar bronchus mesenchyme

Organism: Mus musculus
Source: Alliance of Genome Resources curated wild-type expression
Aspect: anatomical structure

Genes expressed here (4):
- Kit (Kit proto-oncogene receptor tyrosine kinase): (TS21, RNA in situ) PMID:7521281
- Sfi1 (Sfi1 homolog, spindle assembly associated (yeast)): (TS23, RNA in situ) PMID:21267068
- Rarg (retinoic acid receptor, gamma): (TS20, RNA in situ) PMID:2161730
- Tgfb1i1 (transforming growth factor beta 1 induced transcript 1): (TS20, RNA in situ) PMID:11437454

Identifier: EMAPA:17657
Parent terms: is a left lung mesenchyme; is a lobar bronchus mesenchyme; part of left lung lobar bronchus
